SULFURETIN
Homo sapiens, DGIdb

Targets (16):
- ADAMTSL4-AS1 (ADAMTSL4 antisense RNA 1): DTC
- ALPG (alkaline phosphatase, germ cell): DTC
- ALPI (alkaline phosphatase, intestinal): DTC
- ALPL (alkaline phosphatase, biomineralization associated): DTC
- ATAD5 (ATPase family AAA domain containing 5): DTC
- BAZ2B (bromodomain adjacent to zinc finger domain 2B): DTC
- GAA (alpha glucosidase): DTC
- GLS (glutaminase): DTC
- KDM4E (lysine demethylase 4E): DTC
- MAPT (microtubule associated protein tau): DTC
- POLH (DNA polymerase eta): DTC
- POLI (DNA polymerase iota): DTC
- POLK (DNA polymerase kappa): DTC
- PSMD14 (proteasome 26S subunit, non-ATPase 14): DTC
- RACGAP1 (Rac GTPase activating protein 1): DTC
- RECQL (RecQ like helicase): DTC
